immunodeficiency 101
Rattus norvegicus, Alliance of Genome Resources disease annotations

A primary immunodeficiency disease that is characterized by reactivation of varicella zoster virus (VZV) infection in adulthood after primary childhood infection with VZV and that has material basis in heterozygous mutation in the POLR3F gene on chromosome 20p11.

Identifier: DOID:0061071
Synonyms: IMD101; immunodeficiency 101 varicella zoster virus-specific
Parent terms: is a autosomal dominant disease; is a primary immunodeficiency disease
Evidence codes: IEA electronic annotation

Associated genes (1):
- Polr3f (RNA polymerase III subunit F): implicated via orthology, IEA based on POLR3F (Hsa)
